Gene list: abnormal cardiac epithelial to mesenchymal transition
Species: Mus musculus (genes given as human orthologs)
Database: Harmonizome dataset MPO Gene-Phenotype Associations
Description: anomaly in the process by which endocardial cells of the atrioventricular canal or the outflow tract lose their epithelial characteristics, delaminate from the endocardial sheet, become migratory and invade the cardiac jelly, and develop mesenchymal characteristics eventually forming both the endocardial cushions required for septum and atrioventricular valve formation and the cushions of the outflow tract that form the conotruncal septum (Mammalian Phenotype Ontology, MP_0008825)
Link: http://www.informatics.jax.org/searches/Phat.cgi?id=MP:0008825
Set type: phenotype
Association: gene-phenotype associations from phenotyping studies of knockout mice
Measurement: association by various assays depending on phenotype

Genes (15):
- NOTCH1 (notch receptor 1)
- ERBB3 (erb-b2 receptor tyrosine kinase 3)
- HHEX (hematopoietically expressed homeobox)
- SENP2 (SUMO specific peptidase 2)
- POFUT1 (protein O-fucosyltransferase 1)
- MYL7 (myosin light chain 7)
- PTPN11 (protein tyrosine phosphatase non-receptor type 11)
- HAS2 (hyaluronan synthase 2)
- EPHA3 (EPH receptor A3)
- MYCN (MYCN proto-oncogene, bHLH transcription factor)
- HEY2 (hes related family bHLH transcription factor with YRPW motif 2)
- SSR1 (signal sequence receptor subunit 1)
- SMAD6 (SMAD family member 6)
- ZFPM2 (zinc finger protein, FOG family member 2)
- EFNA1 (ephrin A1)
